Organism: Homo sapiens
Source: Harmonizome dataset MotifMap Predicted Transcription Factor Targets
Set type: transcription factor
Association: target gene-transcription factor associations predicted using known transcription factor binding site motifs
Measurement: association by computational motif search

Genes (176):
ABCC5-AS1, ABCF3, ABHD4, ACP2, ADGRG1, AHCYL1, ALDOA, AMBN, ANAPC16, ANGPTL4, AP2M1, ARAP3, ATF3, ATG9A, B3GAT3, BACH1, BAG2, BEND6, CALB2, CHD9, CHRNA9, CIMAP2, CMAS, CNTN1, COA1,
CPEB2, DDX17, DTD2, DTNA, DUSP14, DYNC1H1, E2F1, EFHC2, EHBP1L1, EHF, EIF4G1, ELMO2, ENO1-AS1, ENTREP1, EPB41, EXT2, FAM25A, FARSB, FCHSD1, FGF14-IT1, FGF9, FRMD6, FTL, GABARAPL1, GABBR1,
GADD45A, GAPDH, GAST, GRAMD1A, HCAR2, HIC1, HMBS, HS3ST2, HSP90AB1, IDS, IFRD1, IGFBP6, IKBKG, IL6, IL6R, IL7R, KRT17, LAMC1, LIME1, LINC02694, LOC100507462, LYPLAL1, MAFG-AS1, MAP1A, MAP2,
MAP2K3, MAPRE2, MCF2L2, MEPCE, MEST, MIAT, MIDN, MIR100HG, MIR4281, MIR4318, MIR4435-1, MIR4637, MIR4664, MIR5702, MIR9-2HG, MT3, MYO15B, NAMA, NCDN, NHSL3, NPAS2, NRN1L, NUDT10, NXPE3, OR2AP1,
ORAI1, OSGIN1, PADI4, PAK6, PEX14, PHEX-AS1, PHF8, PLBD2, PLCB2, PLEKHG1, PPP1R13L, PRDM1, PROM2, PSMA3, PSMD11, PSMD2, PSMD7, RABGAP1L, RAPGEF2, RASGEF1B, RBM27, RDX, RHOJ, RNU6-71P, RPS6KA1,
SBF2-AS1, SCEL, SERPINB5, SETD2, SH2D2A, SH3BP1, SLC16A9, SLC35E4, SLC38A3, SLC6A17, SLCO3A1, SMIM29, SNCG, SOS1, SPATS2, SPHK1, SPRED3, SPTBN4, SQSTM1, SRPX2, SRSF11, STXBP6, SUPT20H, TAMM41, TBCCD1,
TBK1, TEX13B, TEX19, THY1, TINAGL1, TLL1, TM2D1, TMCC2, TMEFF2, TMEM205, TMSB4X, TNIK, TNS1, TRARG1, TRIM54, TSPAN8, TUBA1C, UBE3A, USP13, VANGL2, VASP, YPEL5, ZBTB32, ZBTB7B, ZEB2,
ZNF771

Gene set: NF-E2
nuclear factor, erythroid 2.  (NCBI Entrez Gene Database, 4778)
